# regulation of axonogenesis

Organism: Homo sapiens
Source: Gene Ontology annotations
Aspect: biological process
Evidence codes: IBA biological aspect of ancestor; IDA direct assay; IEA electronic annotation; IMP mutant phenotype; ISS sequence or structural similarity

Any process that modulates the frequency, rate or extent of axonogenesis, the generation of an axon, the long process of a neuron.

Genes annotated directly (8):
- ARHGAP35 (Rho GTPase activating protein 35): involved in, ISS; IBA; IEA
- BRSK1 (BR serine/threonine kinase 1): involved in, ISS (occurs in hippocampal neuron); IEA
- BRSK2 (BR serine/threonine kinase 2): involved in, ISS (occurs in hippocampal neuron)
- GSK3B (glycogen synthase kinase 3 beta): involved in, ISS
- KIF13B (kinesin family member 13B): involved in, IDA PMID:20194617
- LRRC4C (leucine rich repeat containing 4C): involved in, IDA PMID:14595443; IBA
- MARK2 (microtubule affinity regulating kinase 2): involved in, IMP PMID:20194617
- SLIT2 (slit guidance ligand 2): involved in, IEA

Genes annotated directly: involved in, ISS; IEA (4):
CHN1, EPHA4, EPHB3, SIPA1L1

Genes annotated directly: involved in, IBA (6):
PAK2 TIAM2 RUFY3 PAK3 TIAM1 PAK1

Further genes annotated to more specific terms (87):
EPHA7, CHODL, GOLGA4, LRP4, VIM, PTEN, MAP2, SEMA5A, EFNB3, SLIT1, SEMA3G, RGMA, ISLR, TRAK1, CXCL12, MAP6, DISC1, BDNF, TRAK2, SHTN1, ROBO1, MAP3K13, MAP1B, MT3, BMPR2,
TWF2, NRDC, SHOX2, ROBO2, L1CAM, MEGF8, GDI1, NTRK2, RNF6, CDH1, PTPRS, CDKL3, POU4F2, SKIL, NTN1, DIP2B, SEMA4D, VEGFA, JUP, ULK2, PLXNC1, PLXNB2, ARHGAP4, EFNA5, PLXNB3,
DSCAM, PLXND1, RTN4R, RTN4, SEMA7A, THY1, KIAA0319, CDH2, ULK1, ROBO3, SLITRK1, METRN, MAPT, DCC, ISLR2, MACF1, TRIM46, CDKL5, LIMK1, SPP1, AMIGO1, NRP1, FGF13, SEMA6C, ANAPC2,
PLXNB1, SMURF1, MAG, TRPV2, TRPC5, PAFAH1B1, ADNP, BCL11A, SEMA6D, MCF2, ADCY10, ZFYVE27

Identifier: GO:0050770
Parent terms: is a regulation of neuron projection development; is a regulation of anatomical structure morphogenesis
Regulates: regulates axonogenesis
Child terms with annotated genes: regulation of collateral sprouting (12); negative regulation of axonogenesis (34); positive regulation of axonogenesis (60)
